# WNT5A-dependent internalization of FZD2, FZD5 and ROR2

Organism: Homo sapiens
Source: Harmonizome dataset Reactome Pathways 2024
Set type: pathway
Association: protein-pathway associations from curated pathways
Measurement: association by literature curation

Genes (13):
AP2A1, AP2A2, AP2B1, AP2M1, AP2S1, CLTA, CLTB, CLTC, FZD2, FZD5, ROR1, ROR2, WNT5A

Link: https://reactome.org/PathwayBrowser/#/R-HSA-5140745
